Organism: Homo sapiens
Source: TransmiR v3, ChIP-seq

Level 1: binding at a predicted promoter (8):
hsa-mir-7161, hsa-mir-486-1, hsa-mir-4793, hsa-mir-26a-1, hsa-mir-1302-10, hsa-mir-7-3, hsa-mir-153-1, hsa-mir-12136

Level 2: binding at a promoter supported by high-throughput data (4):
hsa-mir-1253 hsa-mir-2909 hsa-mir-4485 hsa-mir-6859-3

Transcription factor: ZSCAN12 (zinc finger and SCAN domain containing 12)
